Gene list: cord blood
Species: Homo sapiens
Database: Enrichr library Enrichr Users Contributed Lists 2020
Set type: gene lists contributed by users
Resource: https://maayanlab.cloud/Enrichr

Genes (943):
ABCA5 ABHD1 ABHD3 ABLIM1 ACAA2 ACAD8 ACHE ACKR3 ACSL3 ACTR2 ADAM10 ADAM28 ADAMTS13 ADARB1 ADCY2 ADCY7 ADH5 AFF4 AGGF1 AHI1 AKAP11 AKAP13 AKAP6 AKAP9 ALDH1A3
ALG13 ALG2 AMD1 AMER1 AMOT ANAPC2 ANK1 ANK2 ANK3 ANKH ANKHD1 ANKHD1-EIF4EBP3 ANKRD10 ANKRD11 ANKRD12 ANKRD6 ANKS3 ANO2 ANXA8 ANXA8L1 AP1G1 AP3M2 APCS AQR ARFIP1
ARHGAP12 ARHGDIA ARPP19 ASPH ASTL ASXL2 ATAD1 ATCAY ATF2 ATG4B ATG4C ATG5 ATP10A ATP11A ATP11C ATP6V1C1 ATP8B2 ATP8B3 ATP9A ATRN ATXN2L AUTS2 AZGP1 B3GALT4 BAG3
BAZ2B BCAS3 BCAT1 BCAT2 BCCIP BCKDHB BCL2L11 BIRC3 BLOC1S5 BMI1 BMP10 BMP6 BOD1L1 BRF1 BTG1 C1QTNF5 CA1 CAAP1 CAMK2G CAMSAP1 CAPN6 CAPRIN1 CASP12 CASP3 CASP7
CAST CAT CBR1 CBX1 CCDC112 CCDC121 CCDC134 CCDC57 CCL21 CCSER2 CCT4 CD2 CD247 CD28 CD300A CD47 CD48 CD96 CDC42EP3 CDC42SE1 CDC42SE2 CDK19 CDK20 CDKN1B CDPF1
CEBPZ CEL CELA3A CELA3B CEP164 CEP41 CEP85L CFAP53 CGGBP1 CHCHD7 CHD6 CHMP5 CHPF CIMAP1B CIRBP CLCNKA CLCNKB CLDN18 CLIP1 CLIP4 CLN8 CLSTN2 CNEP1R1 CNIH1 CNKSR1
CNOT2 CNPY2 COL5A2 COMMD3-BMI1 COPRS CORO1B CREB3L3 CREBBP CREBZF CRLF3 CRY2 CRYGN CSNK1D CTBP1 CTDSPL2 CTLA4 CTNNB1 CUL5 CUX1 CWC25 CXCR6 CYP2A13 CYP2A6 CYP2A7 DACH1
DCN DCUN1D1 DDO DDX46 DENND1B DERA DIO3OS DNAH14 DNAJC21 DOCK11 DOCK7 DOCK8 DOHH DPM3 DSTYK DTWD1 DTWD2 DUSP11 DYNC1LI2 E2F6 ECHDC1 EDEM3 EDN1 EDRF1 EEA1
EEF1A2 EEFSEC EFCAB7 EIF1AX EIF1AY EIF2B1 EIF3D EIF3M EIF4E3 EIF4H EIF5B ELMO2 ELMOD2 ELN ELP2 EMC10 EML4 EPAS1 EPB41 EPC1 EPC2 EPDR1 EPM2AIP1 ERN1 ERP44
ESAM EXOSC3 F10 F11R F5 FAM111A FAM120A FAM156A FAM156B FAM162A FAM174A FAM199X FAM20A FAM47A FAM47B FAM47C FAM47DP FAM76B FANCF FASN FBLIM1 FBLN1 FBXO11 FBXO32 FBXO33
FBXO8 FBXW7 FCRL3 FCRL5 FERD3L FGFR4 FLI1 FLT4 FNBP1L FNBP4 FOXA2 FOXO1 FPGS FRA10AC1 FRMD8 FRMD8P1 FRY FZD7 GABPB1 GALNT4 GALT GATC GBE1 GCH1 GCM1
GCOM1 GDF2 GDPD5 GGA2 GGACT GIMAP1 GIN1 GIT2 GJD3 GK5 GLCCI1 GLG1 GLIPR1 GLS GNA13 GNAI1 GNG2 GNG7 GOPC GPA33 GPR135 GPR68 GPRC5D GSE1 GSTT2
GSTT2B GTF2F2 GXYLT1 HAUS6 HCAR2 HCAR3 HDAC4 HDLBP HEATR5A HERC4 HFE HIPK1 HIPK2 HIPK3 HLA-DQB1 HLA-DQB2 HLTF HMBOX1 HMGCR HNF1B HNRNPDL HNRNPH1 HORMAD1 HOXB7 HP1BP3
HPGD HS6ST1 HSBP1 HSD17B12 HSPH1 HYDIN ICAM2 ICE1 ICE2 IFNGR1 IFT52 IKBIP IKZF2 IL16 IMPA1 ING3 INSIG2 INTS3 INTS6 INTS7 IPPK IQCB1 IRF2BP2 IST1 ITGAV
ITIH6 ITK ITM2B ITM2C ITPKC JRK KANSL1 KANSL1L KANSL3 KAT6A KATNA1 KBTBD7 KCNE3 KCNF1 KCNV2 KCTD16 KDM6A KIF21A KLC3 KLF12 KLHL12 KLHL24 KLHL3 KLHL40 KLRG1
KNOP1 KRAS KRCC1 LACTB2 LAIR1 LAIR2 LAMA4 LAPTM4A LAT LAT2 LATS1 LCOR LEF1 LENG1 LENG8 LEPROTL1 LHFPL3 LIFR LIMA1 LONRF1 LOX LRRC40 LRRN3 LSM6 LSM8
LUC7L2 LY75 LY75-CD302 LYRM7 LYSMD3 MAFK MAGIX MAGT1 MAML1 MANEA MAP2K7 MAP3K5 MAPK8IP1 MAPRE3 MASP2 MAT2A MBD1 MC2R MCAT MCTS1 MDFIC MDGA1 MED25 METTL25 MEX3C
MFRP MGAT2 MGAT5 MIA MIER1 MKNK2 MLLT1 MMS19 MOCS1 MON2 MORN1 MPC1 MPHOSPH8 MRPL10 MRPL3 MRPL43 MRPL50 MRPL51 MRPL52 MRPL57 MRPS10 MRPS17 MRPS27 MRPS31 MRRF
MSL3 MTERF1 MTERF4 MTHFS MTRF1L MUC1 MYCBP2 MYH14 MYH9 MYZAP N4BP2 N4BP2L2 NAA16 NAIF1 NARS2 NBEA NCOA5 NCOR2 NCS1 NDUFC2 NDUFC2-KCTD14 NEBL NECAB1 NEMF NFATC2IP
NFE2L2 NHLRC2 NIN NKTR NLRC3 NMI NMT2 NOL4L NOP10 NOS1AP NOTCH2 NPB NPM1 NR2C1 NREP NRSN2 NT5DC3 NTF3 NUDT16 NUDT3 NUDT4 NUP133 NUP153 ONECUT2 OPN1LW
OPN1MW OPN1MW2 OPN1MW3 OR52B2 ORC1 ORMDL1 OSBPL11 OSBPL3 OSGEPL1 OSGIN1 OSMR OXTR PA2G4 PAFAH1B1 PAG1 PAQR8 PARM1 PATZ1 PBX4 PCDHA6 PCDHA8 PCDHAC1 PCDHB11 PCDHB12 PCSK6
PDCD11 PDCD4 PDCD6IP PDS5A PDS5B PEX3 PFAS PFKFB2 PGM3 PHACTR4 PHF21A PHF6 PHF8 PHOSPHO2 PIGP PILRB PIN4 PIP4K2B PJA1 PKD1L2 PLAC8 PLBD2 PLCH1 PLCH2 PLEKHA1
PLXNA1 PM20D2 PML PMP22 PNPO POC1B-GALNT4 POLI POLK POLQ POLR2M POM121 POM121B POM121C POP1 PPM1K PPP1R12A PPP1R15A PPP1R16A PPP1R2 PPP1R2B PPP1R2P1 PPP1R3B PPP1R3E PPP1R8 PPP2CB
PPP3CC PPP4R2 PPP6R3 PRDM2 PRDX4 PREX2 PRKAR2A PRKCA PRKCB PRLH PRM2 PRP4K PRR5L PRSS35 PRSS53 PSIP1 PSMA1 PSMC6 PSMD1 PSMD2 PTAR1 PTGES2 PTMA PTPN12 PTPRJ
PUM1 PUS7L PWWP2A PXK QTMAN RAB15 RAB18 RAB3GAP2 RAB40A RAB40AL RAB40B RAB42 RAB5B RAB9A RABEP1 RABEPK RABGEF1 RAD21 RAD23A RAD54B RANBP2 RANBP3 RAP1B RAP1BL RAP2B
RARG RARRES2 RASGEF1A RASGEF1C RBAK RBBP6 RBM39 RBM5 RBMX2 RBP1 RCVRN RECK RELL1 RFX1 RHOF RICTOR RIMS3 RIOK2 RLN1 RLN2 RMI1 RNASEL RNASET2 RNF114 RNF4
RNFT1 ROBO4 ROCK1 RP2 RPE RPEL1 RPL17 RPL27A RPL34 RPLP1 RPS21 RPS25 RPS27A RPS6KA3 RRP1B RRP8 RRS1 RSRP1 RTF1 RUNDC1 RUVBL1 RYK S100A5 SACK1A SAMD11
SCD SCLY SCML4 SCN4A SCRT1 SEC22C SEC23A SEC24B SEC24D SEMA3D SETDB1 SETDB2 SFTPA1 SFTPA2 SH3BP5 SHH SHMT1 SIRT5 SIVA1 SKAP1 SKIL SLA SLAMF1 SLC17A6 SLC19A2
SLC1A1 SLC22A12 SLC25A24 SLC25A25 SLC25A3 SLC25A5 SLC2A4 SLC30A10 SLC30A3 SLC30A5 SLC38A3 SLC5A6 SLC6A20 SLC7A13 SLC8A3 SLC9A6 SLC9D1 SLCO4A1 SLIT2 SLMAP SMAD1 SMARCAD1 SMCHD1 SMCR8 SMG1
SMIM11 SMNDC1 SMU1 SNHG5 SNRPN SNURF SNX10 SNX6 SON SORCS2 SOX15 SOX3 SOX8 SP3 SPAG9 SPATA16 SPCS2 SPESP1 SPIN1 SPIN4 SPSB1 SPTBN4 SPTLC1 SPTY2D1 SRBD1
SRGAP1 SRI SRPK2 SRRM4 SRSF1 SRSF6 SSBP3 SSC5D SSR2 ST6GALNAC1 STC1 STK26 STK35 STK38L STK39 STMN2 STRN3 STXBP3 STXBP5 SURF4 SYN1 SYNGR3 SYPL1 SYS1 TAF12
TAF1B TAF4 TAF6L TAOK1 TARDBP TAS2R16 TAS2R3 TBC1D1 TBC1D31 TCEA1 TCFL5 TDH TEFM TERF1 TESK2 TGDS TGFBR1 TGFBR2 TGM2 THAP2 THBS1 THOC6 THUMPD1 TIMP3 TLE2
TM2D1 TM2D3 TM4SF5 TMCC1 TMEM106B TMEM156 TMEM168 TMEM184B TMEM204 TMEM25 TMEM263 TMEM41B TMEM44 TMEM61 TMEM97 TMOD3 TMSB4X TMUB2 TNFRSF10A TNFRSF10B TNFRSF10C TNFRSF10D TNRC18 TNXA TNXB
TOMM7 TOP3B TOR3A TOX TPGS2 TRAF5 TRAF7 TRAPPC10 TRAPPC2 TREM2 TRIB3 TRIL TRIM14 TRIM27 TRIM35 TRIM7 TRIQK TRMT13 TRUB1 TSEN34 TSLIG3A TSPAN6 TTC28 TTI1 TULP4
TVP23B TVP23C TVP23C-CDRT4 TXLNB TXNDC17 TXNIP TYW1 TYW1B TYW5 UBE2A UBR3 UFL1 UFM1 UGP2 UNK UQCRQ USP1 USP18 USP37 USP41P USP47 USPL1 UTP15 VAMP8 VCP
VGF VPS13B VPS13D VPS35 VPS37B VPS4B VSTM4 WBP2 WDR1 WDR3 WDR59 WLS WNK4 WSCD1 WTAP XCL1 XCL2 XIRP2 XPO6 XYLT1 YBX1 YEATS2 YWHAB YWHAQ ZBED4
ZBTB12 ZBTB14 ZBTB20 ZBTB38 ZC3H11A ZC3H11B ZC3H8 ZCCHC10 ZCCHC8 ZDBF2 ZDHHC14 ZDHHC20 ZFAS1 ZFP62 ZFP69 ZFX ZFYVE26 ZMIZ1 ZNF107 ZNF136 ZNF160 ZNF207 ZNF208 ZNF236 ZNF274
ZNF276 ZNF296 ZNF319 ZNF333 ZNF346 ZNF347 ZNF395 ZNF48 ZNF516 ZNF518B ZNF608 ZNF665 ZNF729 ZNF777 ZNF91 ZNF99 ZNHIT2 ZSCAN18
